# dilated cardiomyopathy 2C

Organism: Mus musculus
Source: Alliance of Genome Resources disease annotations
Evidence codes: IEA electronic annotation

A dilated cardiomyopathy that is characterized by dilated cardiomyopathy of variable severity, with age of onset ranging from 2 to 20 years and that has material basis in homozygous or compound heterozygous mutation in the PPCS gene on chromosome 1p34.

Associated genes (1):
- Ppcs (phosphopantothenoylcysteine synthetase): implicated via orthology, IEA based on PPCS (Hsa)

Identifier: DOID:0081159
Synonyms: CMD2C; PPCS-RELATED CONDITION
Parent terms: is a autosomal recessive disease; is a dilated cardiomyopathy
